ZNF85 (zinc finger protein 85)
Homo sapiens, ChEA3 tissue library, muscle

Content: genes co-expressed with the factor in samples of this tissue

Co-expressed genes (300):
ZNF486, ZNF430, ZNF675, ANKRD30B, ZNF626, ZNF93, ZNF43, ZNF714, ZNF624, ZNF557, ZNF826P, ACOXL, ZNF321P, AP005901.1, ZNF737, ZFP82, TRNT1, ANKRD62, NEK5, TYW5, PDCD6IPP2, MRPS17P1, KCNG4, SANBR, LCN15,
SEC14L6, ZNF99, TMEM67, ZNF682, RP5-1063M23.3, ZNF107, POU5F1B, ZNF708, STMND1, GTF2IP7, ZNF141, KRABD5, ZNF681, ZNF876P, ZNF813, NOX5, ZNF382, CFAP221, ZNF8, ZNF726, TRAPPC2, SLC1A6, CIMIP5, RP11-586D19.1, IAPP,
ZNF225, ZNF234, RNF222, TMPRSS12, DNAH9, ASZ1, SCLT1, HRH4, BEND2, POLN, AC073333.1, RP11-526A4.1, ZNF208, MORN3, HAMP, TTC16, ZNF616, NAPG, ZNF549, ZNF665, RP11-52B19.10, ZNF254, SLC28A2, TERB1, ZNF426,
SLC4A8, PRLHR, ZNF829, VWA5B1, RP11-483G21.3, PCDHB11, OR7E94P, AP006285.1, AP006285.2, SNTN, TMPRSS11BNL, ZNF431, GPR137C, RP11-566K19.12, LINC02898, ZNF124, PRR19, DDX25, IRGM, CYP2B7P, SLC36A3, ZNF28, CTB-134H23.3, UGT1A1, CLEC2D,
MOGAT3, MS4A10, ZNF347, TBC1D30, SYCP1, PUS7L, ERICH3, PRAM1, HMGB1P39, PRR27, CLNK, CRX, NANOG, ZNF674, LGSN, DMBT1L1, ZNF765, MED17, RP5-1000K24.2, SPMIP5, SDR42E1, RP11-77H9.1, ESCO2, GLRA3, LRRC74B,
RP11-402K9.1, ZNF66, ZNF713, ZNF200, POTEH, DOCK8-AS1, CNGB1, SLC25A53, CFAP97D1, ZNF483, CTC-539A10.7, IZUMO1, PRDM5, AFG2A, HERC2P4, ZNF850, XKR5, DISP2, SPATA31C1, ZNF157, CYP4F8, ZNF490, AC017081.1, AC017081.3, CFAP74,
TAS2R4, GPALPP1, ALG9, ACTG1P9, CTRC, ADAM3A, TBC1D27P, CATSPERB, ZNF660, TDRD12, RP11-290L7.5, NLRP12, TSPAN10, HTRA4, ZNF678, LY9, LRRC57, MMS22L, ZNF440, AQP6, BCL2L15, STRC, ZNF100, ZNF583, KLRK1,
RP11-570L14.1, UGT2B15, CEP57L1, BNIP3P28, PPIP5K2, PCDHB13, USP37, EPS15P1, LRRD1, SPIRE2, C9orf85, ZNF257, CIBAR1P2, PPP5D1P, CDC20B, NWD1, SLC12A1, ABCB9, ZNF429, RP11-47I22.4, COX6B2, TTYH1, NAALADL2, PLEKHS1, ZNF101,
NPFFR1, ATG10, ZNF701, AC111200.2, ZNF506, ZNF283, MSH5, ZFP42, TMPRSS11B, FADS6, AL023875.1, SCART1, ZBTB8A, AKR1D1, LINC03042, RHBG, AL136097.1, SHC4, PXYLP1, ZNF493, IRAK1BP1, ZC3H12B, SEC14L4, HTN3, PDE12,
ARL11, DDX18, KHDC1, MAP3K15, GYG2P1, SKA1, MYCBPAP, CFAP20DC, PTPN7, AF111168.1, ACKR2, SPATA21, PAAF1, STXBP4, ZBTB8B, RANBP17, RPGRIP1L, ZNF492, RP11-583F2.1, TTC6, AMD1P4, FCRL2, ANKS4B, CCR4, RP11-15G8.1,
CRYBB2P1, TSLIG3C, ZKSCAN3, ADH4, GPR82, DIRAS2, FER, BCORP1, CCDC62, EPPIN, SPC25, DRAXIN, AC016712.1, GPR26, KLK10, ZNF891, TBCK, NME7, C2orf81, SCLY, HSD17B2, POTEI, ZNF667, TDRD1, EYS,
FAM106A, AP002962.1, RSPH3, WHAMMP3, ZDHHC15, SPP2, ZNF766, SHPRH, GUSBP5, CCDC150, S100PBP, EIF4E, C2orf92, ZNF562, LPAL2, PARP11, TMEM170A, HELB, ALG10B, ACBD7, TSEN2, ZNF595, PCDHB9, PLPP2, MEIOC
